Disease: Stevens-Johnson Syndrome Toxic Epidermal Necrolysis Spectrum
Species: Homo sapiens
Database: DisGeNET, curated associations
UMLS: C3658302
Class: Disease or Syndrome

Associated genes (29):
- HLA-B (major histocompatibility complex, class I, B): score 0.40; CTD; 9 papers
- HLA-A (major histocompatibility complex, class I, A): score 0.33; CTD; 0 papers
- PTGER3 (prostaglandin E receptor 3): score 0.31; CTD; 1 papers
- PARP1 (poly(ADP-ribose) polymerase 1): score 0.30; CTD; 1 papers
- ALB (albumin): score 0.30; CTD; 1 papers
- CAV1 (caveolin 1): score 0.30; CTD; 1 papers
- CSF3 (colony stimulating factor 3): score 0.30; CTD; 1 papers
- CTNNB1 (catenin beta 1): score 0.30; CTD; 1 papers
- EP300 (EP300 lysine acetyltransferase): score 0.30; CTD; 1 papers
- HLA-C (major histocompatibility complex, class I, C): score 0.30; CTD; 1 papers
- IFNA2 (interferon alpha 2): score 0.30; CTD; 1 papers
- IFNG (interferon gamma): score 0.30; CTD; 1 papers
- MIF (macrophage migration inhibitory factor): score 0.30; CTD; 1 papers
- NEDD4 (NEDD4 E3 ubiquitin protein ligase): score 0.30; CTD; 1 papers
- NOS2 (nitric oxide synthase 2): score 0.30; CTD; 1 papers
- NUCB1 (nucleobindin 1): score 0.30; CTD; 1 papers
- PML (PML nuclear body scaffold): score 0.30; CTD; 1 papers
- PSMC5 (proteasome 26S subunit, ATPase 5): score 0.30; CTD; 1 papers
- PTGIS (prostaglandin I2 synthase): score 0.30; CTD; 1 papers
- RB1 (RB transcriptional corepressor 1): score 0.30; CTD; 1 papers
- VCP (valosin containing protein): score 0.30; CTD; 1 papers
- CUL4A (cullin 4A): score 0.30; CTD; 1 papers
- CUL1 (cullin 1): score 0.30; CTD; 1 papers
- ELMO1 (engulfment and cell motility 1): score 0.30; CTD; 1 papers
- RBX1 (ring-box 1): score 0.30; CTD; 1 papers
- CELF2 (CUGBP Elav-like family member 2): score 0.30; CTD; 1 papers
- COPS5 (COP9 signalosome subunit 5): score 0.30; CTD; 1 papers
- FBXO6 (F-box protein 6): score 0.30; CTD; 1 papers
- DERL1 (derlin 1): score 0.30; CTD; 1 papers
